Gene list: HS895T
Species: Homo sapiens
Database: Harmonizome dataset CCLE Cell Line Gene CNV Profiles
Description: disease: melanoma (skin primary) (Cell Line Ontology, CLO_0004200)
Set type: cell line
Association: gene-cell line associations by copy number variation of gene across cell lines
Measurement: copy number variation by microarray

High copy number (3):
FHIT CCDC88A NOTCH2NLA

Low copy number (29):
TAP1 CARM1 HSD17B3 CCM2 CHN2 PARS2 LRRC38 KCNAB1 EML6 CARD19 EHD4 STK10 OR2T10 OR2T11 TPK1 SLC2A3 IMPA2 ZNF737 TRG-AS1 SRGAP2B OR2T35 SLC2A14 CADM2 TAS2R43 SH3GL2
SMCO2 PSG10P PSG1 PRH1-PRR4
